Organism: Mus musculus
Source: MSigDB 2026.2.Mm, GO biological process

Members (9):
Enpp1 Gfpt1 Grb10 Gsk3b Inpp5k Mir1a-1 Mir1a-2 Pask Prkag3

Set: GOBP_NEGATIVE_REGULATION_OF_GLYCOGEN_BIOSYNTHETIC_PROCESS
negative regulation of glycogen biosynthetic process
Exact source: GO:0045719
